GO term: IMP dehydrogenase activity
Species: Xenopus tropicalis
Database: Gene Ontology annotations
Description: Catalysis of the reaction: inosine 5'-phosphate + NAD+ + H2O = xanthosine 5'-phosphate + NADH + H+.
Identifier: GO:0003938
Parent terms: is a oxidoreductase activity, acting on the CH-OH group of donors, NAD or NADP as acceptor
Aspect: molecular function
Evidence codes: IBA biological aspect of ancestor; IEA electronic annotation

Genes annotated directly (2):
- impdh1 (inosine monophosphate dehydrogenase 1): enables, IEA; IBA
- impdh2 (IMP (inosine 5'-monophosphate) dehydrogenase 2): enables, IEA; IBA
